Relations of Saccharomyces cerevisiae VAC14 in curated interaction databases, through Pathway Commons

VAC14 interacts with CCR4 (BioGRID) [PMID 29158339]; CCT6 (IntAct) [PMID 19536198]; CDC123 (IntAct/BioGRID) [PMID 10688190]; CDC7 (IntAct/BioGRID) [PMID 11805837]; CLN2 (IntAct/BioGRID) [PMID 20489023]; COG6 (BioGRID) [PMID 11283351]; FIG4 (IntAct/BioGRID) [PMID 10900456, 12062051, 14528018, 16429126, 16554755, 18653468 and 2 more]; LSM4 (IntAct/BioGRID) [PMID 10900456]; MRPL23 (IntAct) [PMID 16429126]; MTF2 (IntAct/BioGRID) [PMID 11283351, 18719252]; PLC1 (IntAct/BioGRID) [PMID 18719252]; PWP1 (IntAct) [PMID 16429126]; SSA1 (IntAct/BioGRID) [PMID 19536198, 22940862]; SSA2 (IntAct/BioGRID) [PMID 16429126, 19536198, 22940862]; USO1 (IntAct) [PMID 16429126].
VAC14 is in a complex with FIG4 (IntAct) [PMID 14681455, 24323921].